# GOBP_PROTEINOGENIC_AMINO_ACID_METABOLIC_PROCESS

Organism: Homo sapiens
Source: MSigDB 2026.2.Hs, GO biological process

proteinogenic amino acid metabolic process

Members (158):
AADAT, AASS, ABAT, ACAD8, ACADSB, ACAT1, ACMSD, ADI1, ADSS2, AFMID, AGMAT, AGXT, AGXT2, AHCY, AHCYL1, AHCYL2, ALDH18A1, ALDH1A1, ALDH4A1, ALDH5A1, ALDH6A1, ALDH7A1, AMDHD1, AMT, APIP,
ARG1, ARHGAP11B, ASL, ASNS, ASPA, ASRGL1, ASS1, ATCAY, ATP2B4, AUH, BAAT, BCAT1, BCAT2, BCKDHB, BCKDK, BHMT, BHMT2, BLOC1S6, CAD, CARNMT1, CARNS1, CBS, CDO1, CLN3, CPS1,
CRYM, CSAD, CTH, DAO, DBT, DDAH1, DDO, DHTKD1, DLD, ECHS1, ENOPH1, ENSG00000274276, FAH, FOLH1, FOLH1B, GAD1, GAD2, GCAT, GCDH, GCSH, GGT1, GLDC, GLS, GLS2, GLUD1,
GLUD2, GLUL, GLYAT, GLYATL1, GLYATL1B, GNMT, GOT1, GOT1L1, GOT2, GPT, GPT2, GSTZ1, HAAO, HAL, HAO1, HDC, HGD, HIBADH, HIBCH, HMGCL, HMGCLL1, HNMT, HPD, HSD17B10, HYKK,
IDO1, IDO2, IL4I1, IVD, KMO, KYNU, MAT1A, MCCC1, MCCC2, MIR21, MPST, MRI1, MTAP, MTHFD1, MTHFR, MTR, MTRR, NADSYN1, NAGS, NIT2, NMNAT2, NOS1, NOS2, NOS3, NOXRED1,
NR1H4, OAT, OTC, PAH, PCBD1, PFAS, PHGDH, PIPOX, PRODH, PRODH2, PSAT1, PSPH, PYCR1, PYCR2, PYCR3, QPRT, RIDA, RIMKLA, RIMKLB, SDS, SDSL, SEPHS1, SEPHS2, SEPSECS, SHMT1,
SHMT2, SIRT4, SLC25A21, SRR, TAT, TDO2, UCP2, UROC1

Exact source: GO:0170039
